Transcription factor: POU6F1 (POU class 6 homeobox 1)
Species: Homo sapiens
Database: ChEA3 tissue library, adipose
Content: genes co-expressed with the factor in samples of this tissue

Co-expressed genes (300):
ADCY4, TDRD10, ROBO4, PDE2A, ALS2CL, TTLL3, RAPGEF3, ARHGEF15, CBX7, ADGRG1, MLLT6, PTPN18, PRPF3, PLCG1, NOTCH4, NXF1, PARP6, ESAM, CD34, HSPA12B, LY6G5B, SEC31B, SUN1, BTNL9, TIE1,
AIF1L, NLRP1, CIRBP, PDE9A, NEIL1, PKN3, USHBP1, IKBKB, RGL2, FGD5, HOXB3, REM1, MCF2L, RAPGEFL1, CHKB, CAPN11, MMRN2, DIPK2B, ZNF251, CLK2, CDH5, GABBR1, ARAP3, SOX13, ACCS,
C6orf141, HECTD3, PRKD2, NDRG2, ARHGEF7, PPP1R3E, KAT2A, CENATAC, FAM229A, MAN2A2, ANO1, CASC3, CPNE2, LDB2, A2M, MYO15B, ARRDC2, VIPR1, PILRB, TRIP10, LGI4, CD300LG, JAM2, AQP7, TCHP,
ANKRD29, JMJD7-PLA2G4B, GPRC5B, GDPD3, RBM6, ANXA11, SCARF1, GPIHBP1, RP11-793H13.10, DMAP1, EGFL8, NPIPB3, TTC31, CCM2L, HLA-E, ECHDC2, EZH1, ARHGAP27, PDE4A, APOL3, EPAS1, MT-ND2, SOX7, MTMR9LP, SEPTIN4,
LIMS2, TMEM74B, ZNF76, PAN2, FLI1, HSPB6, SCN4A, CRTC2, RBPMS, PNPLA7, CDK5RAP3, TCF7L1, DCST2, MTUS1, CRY2, CYYR1, PLVAP, SCN4B, CALCOCO1, S1PR1, LAS1L, TSPAN18, ABLIM3, ENTREP1, N4BP2L1,
GIPC3, AC255361.1, AMY2B, TNS2, ANKS1A, MBD6, SLC29A1, NPIPB5, SLC9A8, GIMAP8, STAT5B, SH3GL1P3, SLC6A16, LDLRAD2, TENT4A, SAXO4, NRBP2, PHLDB1, COG1, MAPT, GRIPAP1, TNN, PHC1, PDGFB, TRARG1,
RHOJ, CCL14, LCAT, TMEM255B, INO80E, LMBR1L, RERE, KLF8, SH2D3C, CCDC88C, PHYKPL, TAL1, ADCY6, GIGYF1, HID1, ANKZF1, POGZ, MFNG, GSTM2, PLIN1, LENG8, EEF2K, DCAF5, EBF3, FAM193B,
FBXW4, TNFRSF8, MBD2, NEK3, GIMAP5, ERG, MEOX1, TAF1C, PPP1R13B, MT-ND4, GABRE, MT-CO1, DOCK6, STX16, RIPK3, RBM17, RP13-104F24.1, CTDSP1, TMEM198B, SH2B1, TPO, CA4, PTPRN2, CLEC14A, SFSWAP,
CCNL2, TNFRSF1B, UBA7, HDAC6, GDPD5, PLD2, STRADA, AHSA2P, TUT1, ABTB1, C1orf115, CASP10, TBC1D17, MYCT1, GJA4, ITPKB, NPIPB11, RAMP2, MCAM, TINAGL1, GSE1, MT-ND1, UPF3A, CPSF7, LAMA3,
FRMD1, CSAD, USP4, GOLGA8A, GIMAP6, APBB3, ITIH5, SLC44A2, TNFRSF14, EFNA1, RASGRP2, AFDN, INHBB, NSUN5P1, CBFA2T3, ADGRF5, ANGPTL2, DENND4B, IRX6, PRELP, PARM1, EPB41L1, LUC7L, ADAM15, FOXO4,
TBCD, NOD1, SLC6A2, SEMA3G, HPS4, EML3, PTPRM, AKAP8, NEURL1B, WSCD1, STARD8, COLQ, ECSCR, TNFSF12, ZMIZ2, CD74, POPDC2, PHF2, POLM, FAXDC2, SYNPO, HAAO, NOSTRIN, TSPAN15, INTS3,
CTIF, EMCN, TTLL10, RASIP1, KIAA1217, PABIR2, DMTN, CIDEB, CD81, SHE, IFT27, EPHX2, KLHL3, CCDC17, PCDH12, HIP1R, MYO5C, SLC17A7, OVGP1, MAP4K2, TEK, LPCAT4, ARHGAP17, MAN2C1, ZNF662
